mitochondrial inner-outer membrane contact site
Saccharomyces cerevisiae S288C, Gene Ontology annotations

Sites of close apposition of the inner and outer mitochondrial membrane.

Identifier: GO:0044289
Parent terms: is a organelle membrane contact site; part of mitochondrial membrane
Aspect: cellular component
Evidence codes: IDA direct assay; IPI physical interaction

Genes annotated directly (3):
- CQD1 (Cqd1p): located in, IDA PMID:37073556
- OM14 (Om14p): located in, IPI with CQD1 PMID:37073556
- POR1 (porin POR1): located in, IPI with CQD1 PMID:37073556
